# positive regulation of cell cycle checkpoint

Organism: Mus musculus
Source: Gene Ontology annotations
Aspect: biological process
Evidence codes: IMP mutant phenotype

Any process that activates or increases the frequency, rate or extent of cell cycle checkpoint.

Genes annotated directly (1):
- Prox1 (prospero homeobox 1): acts upstream of or within, IMP PMID:21040746

Further genes annotated to more specific terms (14):
- Aurkb (aurora kinase B)
- Birc5 (baculoviral IAP repeat-containing 5)
- Ccar2 (cell cycle activator and apoptosis regulator 2)
- Cdca8 (cell division cycle associated 8)
- Dync1li1 (dynein cytoplasmic 1 light intermediate chain 1)
- Gen1 (GEN1, Holliday junction 5' flap endonuclease)
- Incenp (inner centromere protein)
- Mad1l1 (MAD1 mitotic arrest deficient 1-like 1)
- Mad2l1 (MAD2 mitotic arrest deficient-like 1)
- Map3k20 (mitogen-activated protein kinase kinase kinase 20)
- Ndc80 (NDC80 kinetochore complex component)
- Tpr (translocated promoter region, nuclear basket protein)
- Tti1 (TELO2 interacting protein 1)
- Xrcc3 (X-ray repair complementing 3)

Identifier: GO:1901978
Synonyms: up regulation of cell cycle checkpoint; up-regulation of cell cycle checkpoint; upregulation of cell cycle checkpoint
Parent terms: is a regulation of cell cycle checkpoint; is a positive regulation of intracellular signal transduction
Regulates: positively regulates cell cycle checkpoint signaling
Child terms with annotated genes: positive regulation of spindle checkpoint (11); positive regulation of DNA damage checkpoint (3)
